P5.aa
Caenorhabditis elegans, Alliance of Genome Resources curated wild-type expression

post-embryonic cell of pedigree P5.aa

Identifier: WBbt:0007249
Parent terms: is a post-embryonic cell

Genes expressed here (1):
- pag-3 (Zinc finger protein GFI1 homolog pag-3): (Nematoda Life Stage, immunohistochemistry) PMID:11923211
